Organism: Homo sapiens
Source: Alliance of Genome Resources disease annotations
Evidence codes: IEP expression pattern

Associated genes (4):
- SPINK1 (serine peptidase inhibitor Kazal type 1): marker, IEP PMID:2258083
- TFF1 (trefoil factor 1): marker, IEP PMID:10727981
- TFRC (transferrin receptor): marker, IEP PMID:9739406
- TP53 (tumor protein p53): marker, IEP PMID:17354237

Further genes annotated to more specific terms (1):
STK11

Disease: cervical adenocarcinoma
A cervix carcinoma that derives from epithelial cells of glandular origin.
Identifier: DOID:3702
Synonyms: adenocarcinoma cervix uteri; adenocarcinoma of cervix; adenocarcinoma of the uterine cervix
Parent terms: is a cervix carcinoma; is a adenocarcinoma
Child terms with annotated genes: cervical mucinous adenocarcinoma (1)
